Organism: Sus scrofa
Source: Gene Ontology annotations
Aspect: biological process
Evidence codes: IBA biological aspect of ancestor; IEA electronic annotation

Genes annotated directly (4):
- GJC2 (gap junction protein gamma 2): involved in, IEA
- GJB6 (gap junction protein beta 6): involved in, IEA
- GJA1 (gap junction protein alpha 1): involved in, IBA; IEA
- GJB2 (gap junction protein beta 2): involved in, IEA

Further genes annotated to more specific terms (2):
- GJA5 (gap junction protein alpha 5)
- GJC1 (gap junction protein gamma 1)

GO term: cell communication by electrical coupling
The process that mediates signaling interactions between one cell and another cell by transfer of current between their adjacent cytoplasms via intercellular protein channels.
Identifier: GO:0010644
Parent terms: is a cell communication
Child terms with annotated genes: cell communication by electrical coupling involved in cardiac conduction (2)
